Gene list: patched
Organism: Homo sapiens
Source: Harmonizome dataset GeneRIF Biological Term Annotations
Set type: biological term
Association: gene-biological term associations from literature-supported statements describing functions of genes
Measurement: association by literature curation

Genes (9):
- SHH (sonic hedgehog signaling molecule)
- PTCHD4 (patched domain containing 4)
- SMO (smoothened, frizzled class receptor)
- FUT4 (fucosyltransferase 4)
- CASP9 (caspase 9)
- GLI1 (GLI family zinc finger 1)
- TP53 (tumor protein p53)
- PTCH1 (patched 1)
- FHL2 (four and a half LIM domains 2)
